microRNA set: HBEGF
Species: Homo sapiens
Database: miEAA, miRTarBase mature

microRNAs (27):
- hsa-miR-4659a-3p
- hsa-miR-6845-3p
- hsa-miR-4778-3p
- hsa-miR-4719
- hsa-miR-4254
- hsa-miR-30a-3p
- hsa-miR-4704-3p
- hsa-miR-4659b-3p
- hsa-miR-5691
- hsa-miR-1237-3p
- hsa-miR-30e-3p
- hsa-miR-5195-3p
- hsa-miR-145-5p
- hsa-miR-6868-3p
- hsa-miR-1248
- hsa-miR-98-5p
- hsa-miR-132-3p
- hsa-miR-513b-5p
- hsa-miR-6805-3p
- hsa-miR-3124-3p
- hsa-miR-3690
- hsa-miR-6081
- hsa-miR-192-5p
- hsa-miR-194-5p
- hsa-miR-335-3p
- hsa-miR-30d-3p
- hsa-miR-215-5p
